Gene list: Generalized Hirsutism
Species: Homo sapiens
Database: Harmonizome dataset DisGeNET Gene-Phenotype Associations
Description: Abnormally increased hair growth over much of the entire body. (Human Phenotype Ontology, HP_0002230)
Link: https://www.disgenet.org/browser/0/1/0/C1849211
Set type: phenotype
Association: gene-phenotype associations curated from genetic association studies
Measurement: genetic association by data aggregation from genome-wide association and other genetic association studies

Genes (106):
FOS, MT-ND1, ARID2, SKI, PTEN, ARMC5, NRAS, GNPTAB, AGPAT2, SMARCA4, BBS12, BBS1, SUCLA2, ARID1B, KCNJ8, BSCL2, LMNA, PPARG, GABRD, AKT1, AIP, PRDM16, WDPCP, ABCA5, GJB4,
MT-CO3, ALMS1, MKKS, TTC8, SMARCC2, MC1R, MT-CO2, CDH23, BBS9, SMARCB1, RAB18, EFTUD2, TWIST1, LMNB2, SMC3, CEP290, GPR101, RAB3GAP2, RAD21, RAB3GAP1, TBC1D20, CFAP418, ELMO2, KCNAB2, UBE2A,
HSPG2, BBS2, SMC1A, SLC25A24, LZTFL1, GNE, NFIX, BBS10, MAPRE2, NIPBL, PEPD, CAVIN1, GJA1, SOX11, SMO, MT-ND4, MT-CO1, KDSR, BBS7, USP8, TUBB, TWIST2, GJB3, IFT172, CAV1,
SOX4, IDUA, SETD5, ABCC9, DPF2, ARL6, RERE, ARID1A, MT-ND5, NPHP1, SRCAP, CTSC, TRIM32, IFT27, HDAC8, SDCCAG8, CYP19A1, NOTCH2, INSR, MT-ND6, MBD5, GNAS, SMARCE1, ARX, KMT2A,
BBS5, BBIP1, IRF6, MKS1, CHD7, BBS4
